# Notch Signaling Pathway WP208

Organism: Drosophila melanogaster
Source: FlyEnrichr library WikiPathways 2018
Set type: genes taking part in a curated pathway

Genes (11):
- ac (achaete)
- dsh (dishevelled)
- dx (deltex)
- fng (fringe)
- gro (groucho)
- H (Hairless)
- numb (numb)
- Psn (Presenilin)
- sc (scute)
- Ser (Serrate)
- vg (vestigial)
